Organism: Danio rerio
Source: Gene Ontology annotations
Aspect: cellular component
Evidence codes: IBA biological aspect of ancestor; IEA electronic annotation; ISS sequence or structural similarity

Genes annotated directly (1):
- slc30a5 (solute carrier family 30 member 5): located in, ISS; IEA

Genes annotated directly: is active in, IBA (4):
sec22bb, sec16a, vti1a, sec22ba

Genes annotated directly: located in, IEA (12):
scap sec31a sec23b sec31b sec24a sec24b sec24d sec23a pef1 vma21 sec24c tmed7

Further genes annotated to more specific terms (2):
klhl12 si:dkey-9k7.3

GO term: ER to Golgi transport vesicle membrane
The lipid bilayer surrounding a vesicle transporting substances from the endoplasmic reticulum to the Golgi.
Identifier: GO:0012507
Synonyms: COPII coated vesicle membrane; endoplasmic reticulum to Golgi transport vesicle membrane; endoplasmic reticulum-Golgi transport vesicle membrane; ER to Golgi constitutive secretory pathway transport vesicle membrane; ER-Golgi transport vesicle membrane
Parent terms: is a transport vesicle membrane; is a coated vesicle membrane; part of COPII-coated ER to Golgi transport vesicle
Child terms with annotated genes: COPII vesicle coat (10)
